Benzyl-(2-phenyl-quinazolin-4-yl)-amine
Homo sapiens, DSigDB

Evidence: ChEMBL activity

Targets (1):
- GBA1 (glucosylceramidase beta 1): Potency 10067.3 nM
